Organism: Homo sapiens
Source: Alliance of Genome Resources disease annotations
Evidence codes: IAGP association of genotype and phenotype; IEP expression pattern; IMP mutant phenotype

Associated genes (14):
- COL1A1 (collagen type I alpha 1 chain): implicated, IAGP PMID:25562121
- TLR4 (toll like receptor 4): marker, IEP PMID:20493664
- TLR2 (toll like receptor 2): marker, IEP PMID:20493664
- IL32 (interleukin 32): implicated, IMP PMID:28709468; IAGP PMID:32023240
- CAT (catalase): marker, IEP PMID:9892499
- TLR9 (toll like receptor 9): marker, IEP PMID:20493664
- CCR5 (C-C motif chemokine receptor 5): implicated, IAGP PMID:23632983
- SOD1 (superoxide dismutase 1): marker, IEP PMID:9892499
- IL17A (interleukin 17A): marker, IEP PMID:29205403
- MMP2 (matrix metallopeptidase 2): marker, IEP PMID:21091666
- CD163 (CD163 molecule): marker, IEP PMID:32023254
- SLC11A1 (solute carrier family 11 member 1): implicated, IAGP PMID:20089160
- IL10 (interleukin 10): marker, IEP PMID:29205403
- FOXP3 (forkhead box P3): marker, IEP PMID:29205403

Shown not to apply (3):
- CCR5 : not implicated, IAGP PMID:17214851
- LTA (lymphotoxin alpha)
- TNF (tumor necrosis factor)

Further genes annotated to more specific terms (2):
TNF LTA

Disease: cutaneous leishmaniasis
A leishmaniasis that involves skin infection caused by Leishmania species, resulting in one or more cutaneous lesions.
Identifier: DOID:9111
Synonyms: American Leishmaniasis; Asian desert cutaneous leishmaniasis; Cutaneous Leishmaniases; leproid leishmaniasis; New World Leishmaniasis; Old World Leishmaniasis
Parent terms: is a leishmaniasis
Child terms with annotated genes: mucocutaneous leishmaniasis (2)
